# nuclear type mitochondrial complex I deficiency

Organism: Xenopus tropicalis
Source: Alliance of Genome Resources disease annotations
Evidence codes: IEA electronic annotation

A mitochondrial complex I deficiency that has material basis in mutation in a gene in the nuclear genome.

Associated genes (3):
- ndufa8 (NADH:ubiquinone oxidoreductase subunit A8): implicated via orthology, IEA based on NDUFA8 (Hsa)
- ndufb7 (NADH:ubiquinone oxidoreductase subunit B7): implicated via orthology, IEA based on NDUFB7 (Hsa)
- ndufc2 (NADH:ubiquinone oxidoreductase subunit C2): implicated via orthology, IEA based on NDUFC2 (Hsa)

Further genes annotated to more specific terms (33):
ndufaf2 ndufs4 ndufa11 LOC100495196 ndufaf4 mtfmt nubpl ndufs3 ndufs6 ndufa13 ndufa6 ndufb10 ndufa9 ndufb3 ndufs8 ndufaf3 ndufa2 ndufs7 acad9 ndufaf6 ndufv2 timmdc1 ndufa1 ndufs1 ndufaf5
foxred1 ndufb9 ndufa10 ndufa12 ndufv1 tmem126a ndufs2 ndufaf1

Identifier: DOID:0112065
Synonyms: MC1DN
Parent terms: is a mitochondrial complex I deficiency
Child terms with annotated genes: nuclear type mitochondrial complex I deficiency 6 (1); nuclear type mitochondrial complex I deficiency 25 (1); nuclear type mitochondrial complex I deficiency 5 (1); nuclear type mitochondrial complex I deficiency 22 (1); nuclear type mitochondrial complex I deficiency 18 (1); nuclear type mitochondrial complex I deficiency 31 (1); nuclear type mitochondrial complex I deficiency 20 (1); nuclear type mitochondrial complex I deficiency 9 (1); nuclear type mitochondrial complex I deficiency 1 (1); nuclear type mitochondrial complex I deficiency 10 (1); nuclear type mitochondrial complex I deficiency 13 (2); nuclear type mitochondrial complex I deficiency 15 (1); nuclear type mitochondrial complex I deficiency 17 (1); nuclear type mitochondrial complex I deficiency 24 (1); nuclear type mitochondrial complex I deficiency 8 (1); nuclear type mitochondrial complex I deficiency 4 (1); nuclear type mitochondrial complex I deficiency 2 (1); nuclear type mitochondrial complex I deficiency 29 (1); nuclear type mitochondrial complex I deficiency 19 (1); nuclear type mitochondrial complex I deficiency 26 (1); nuclear type mitochondrial complex I deficiency 23 (1); nuclear type mitochondrial complex I deficiency 21 (1); nuclear type mitochondrial complex I deficiency 11 (1); nuclear type mitochondrial complex I deficiency 27 (1); nuclear type mitochondrial complex I deficiency 7 (1); nuclear type mitochondrial complex I deficiency 3 (1); nuclear type mitochondrial complex I deficiency 14 (1); nuclear type mitochondrial complex I deficiency 28 (1); nuclear type mitochondrial complex I deficiency 16 (1); nuclear type mitochondrial complex I deficiency 33 (1); nuclear type mitochondrial complex I deficiency 12 (1); nuclear type mitochondrial complex I deficiency 35 (1)
